GO term: bent DNA binding
Species: Sus scrofa
Database: Gene Ontology annotations
Description: Binding to DNA in a bent conformation.
Identifier: GO:0003681
Parent terms: is a DNA binding
Aspect: molecular function
Evidence codes: IBA biological aspect of ancestor

Genes annotated directly (1):
- SNAPC3 (small nuclear RNA activating complex polypeptide 3): enables, IBA
